Organism: Homo sapiens
Source: Enrichr library COMPARTMENTS Curated 2025
Set type: proteins located in a subcellular compartment
Resource: https://compartments.jensenlab.org/Search

Genes (9):
- LIN54 (lin-54 DREAM MuvB core complex component)
- TBX18 (T-box transcription factor 18)
- FOXO3 (forkhead box O3)
- MYC (MYC proto-oncogene, bHLH transcription factor)
- DR1 (down-regulator of transcription 1)
- MAX (MYC associated transcriptional regulator X)
- BIN1 (bridging integrator 1)
- DRAP1 (DR1 associated protein 1)
- MXD1 (MAX dimerization protein 1)

Gene set: RNA POLYMERASE II TRANSCRIPTION REPRESSOR COMPLEX
